# L-type voltage-gated calcium channel complex

Organism: Gallus gallus
Source: Gene Ontology annotations
Aspect: cellular component
Evidence codes: IBA biological aspect of ancestor; IEA electronic annotation; ISS sequence or structural similarity

A type of voltage-dependent calcium channel responsible for excitation-contraction coupling of skeletal, smooth, and cardiac muscle. 'L' stands for 'long-lasting' referring to the length of activation.

Genes annotated directly (4):
- CACNA1C (calcium voltage-gated channel subunit alpha1 C): part of, IEA; ISS
- CACNA1S (calcium voltage-gated channel subunit alpha1 S): part of, ISS
- CACNA2D1 (calcium voltage-gated channel auxiliary subunit alpha2delta 1): part of, IBA; IEA
- CACNG1 (calcium voltage-gated channel auxiliary subunit gamma 1): part of, IBA

Genes annotated directly: part of, IEA (4):
- CACNA1D (calcium voltage-gated channel subunit alpha1 D)
- CACNB2 (calcium voltage-gated channel auxiliary subunit beta 2)
- CACNG4 (calcium voltage-gated channel auxiliary subunit gamma 4)
- LOC107050029 (serine/arginine repetitive matrix protein 1-like)

Identifier: GO:1990454
Parent terms: is a voltage-gated calcium channel complex; part of T-tubule
